PMC8492784-41419 2021 4209 MOESM3 ESM.xlsx-Diff Data S3vs V UP-Annotation
Homo sapiens, Enrichr library Rummagene signatures

Study: PMC8492784
Set type: gene sets mined from supplementary tables of open-access papers
Resource: https://rummagene.com/

Labelled up (83):
AREG, ARSJ, ATAD3A, ATAD3B, ATAD3C, ATP13A4, ATP8B2, BMP5, CCDC184, CCKAR, CCL11, CCL13, CCL8, CD164L2, CDH3, CDON, CEL, CIDEC, CLDN25, CLEC4G, CNP, CPNE6, CUBN, CYP4F11, CYP4F12,
CYP4F2, CYP4F3, DRC11, EBF3, EPAS1, FGA, FPR1, FUT2, FUT2BP, FXYD7, G0S2, GAL3ST3, GALR3, GRM7, GUCY1A1, HSPB7, IL18BP, KCNK12, KIF26B, KRTAP13-2, KRTAP13-4, LMNTD1, LRRC38, MAP9, MASP1,
MEIS3, MEIS3P1, MEIS3P2, MSMO1, NELL2, NR4A1, ODF1, OR2L13, OR5A2, OR5AC1, OTUD6A, PHGR1, PKNOX2, PLAT, PRRT3, RASSF8, SERPINC1, SLC12A3, SLC22A7, SLC46A3, SLC7A3, SORBS2, SOS2, SPSB4, SSTR2,
TET1, TEX47, TMEM119, TMOD2, TRDN, TSPO2, USP13, ZYX
